cutaneous lupus erythematosus
Xenopus laevis, Alliance of Genome Resources disease annotations

A lupus erythematosus that causes skin lesions on parts of the body that are exposed to sunlight.

Identifier: DOID:0050169
Synonyms: subacute cutaneous lupus erythematosus
Parent terms: is a skin disease; is a connective tissue disease; is a lupus erythematosus
Child terms with annotated genes: Chilblain lupus (2)
Evidence codes: IEA electronic annotation

Associated genes (10):
- anxa1.2.L (annexin A1 gene 2 L homeolog): implicated via orthology, IEA based on ANXA1 (Hsa)
- anxa1.2.S (annexin A1 gene 2 S homeolog): implicated via orthology, IEA based on ANXA1 (Hsa)
- anxa1.3.L (annexin A1 gene 3 L homeolog): implicated via orthology, IEA based on ANXA1 (Hsa)
- anxa1.3.S (annexin A1 gene 3 S homeolog): implicated via orthology, IEA based on ANXA1 (Hsa)
- anxa1.L (annexin A1 gene 1 L homeolog): implicated via orthology, IEA based on ANXA1 (Hsa)
- anxa1.S (annexin A1 gene 1 S homeolog): implicated via orthology, IEA based on ANXA1 (Hsa)
- cd40.L (CD40 molecule, TNF receptor superfamily member 5 L homeolog): marker via orthology, IEA based on CD40 (Hsa)
- cd40.S (CD40 molecule, TNF receptor superfamily member 5 S homeolog): marker via orthology, IEA based on CD40 (Hsa)
- cd40lg.L (CD40 ligand (TNF superfamily, member 5, hyper-IgM syndrome) L homeolog): marker via orthology, IEA based on CD40LG (Hsa)
- cd40lg.S (CD40 ligand (TNF superfamily, member 5, hyper-IgM syndrome) S homeolog): marker via orthology, IEA based on CD40LG (Hsa)

Further genes annotated to more specific terms (2):
samhd1.L, samhd1.S
